# GO0007159 leukocyte cell cell adhesion

Organism: Mus musculus
Source: miEAA, miRWalk GO mature

microRNAs (15):
- mmu-let-7b-5p
- mmu-miR-124-3p
- mmu-miR-148a-3p
- mmu-miR-181a-5p
- mmu-miR-190a-5p
- mmu-miR-19b-3p
- mmu-miR-223-3p
- mmu-miR-24-3p
- mmu-miR-26a-5p
- mmu-miR-324-3p
- mmu-miR-340-5p
- mmu-miR-34b-5p
- mmu-miR-362-5p
- mmu-miR-758-3p
- mmu-miR-9-5p
